# EBF1 (EBF transcription factor 1)

Organism: Homo sapiens
Source: ChEA3 tissue library, endocrine glands
Content: genes co-expressed with the factor in samples of this tissue

Co-expressed genes (300):
MEOX2, ELN, FABP4, COL6A3, CILP, ABCA6, LOC100421166, ABCA9, GAS1, KLF9, GASK1A, SOX5, PDE4D, ABCC9, TCF4, EBF2, IRAK3, LAMA2, SVEP1, ABCA10, SCN7A, AC073850.6, FBLN2, KRT4, RYR1,
ANGPTL7, PDE7A, TACC1, PRRX1, MYO18B, ASPN, MPZ, ANKAR, PDLIM3, FAM3D, RP11-766F14.2, KDM7A, H1-3, CASQ1, SCARA5, CLDN5, COL3A1, SOX10, OXNAD1, TBC1D8, APOLD1, NRAP, CALCRL, SYNPO2, NFIB,
TRIM63, H4C13, LDB3, VIT, COL5A2, PCK1, IGF1, ACSL1, MYO7B, RP5-1092L12.2, MYOM2, ATP2A1, ANK2, EBF3, STARD8, CHRNG, TNXB, SNRPGP18, COL1A2, LIFR, AC005086.3, MFAP5, H2AC19, SERPINF1, MYPN,
CAPN6, CD93, APOBEC2, MYH11, PZP, MYL1, CAV3, MUC7, KLHL41, CLEC4G, ITPRID1, H4C6, FSTL1, PLIN1, APOL3, PELI2, LPAR1, VWF, MYH2, PAX7, ARPP21, MYOZ2, MYH8, TCAP, ANKRD2,
ASB5, EVC2, FBN1, SALL4P7, LRRC18, TEK, XIRP1, LRRC26, DEPP1, MYOZ1, KERA, IGSF10, PCDH18, LMOD2, CBLB, ZNF106, MYF6, ABRA, KRT23, DEFA1, NID1, DMBT1, USP25, KCNT2, ACTN2,
ATP1A2, PAMR1, ACACB, ECM2, ACTA1, PI16, MYOM1, SEMA3G, DCLK1, TNNI1, STAB2, HMCN1, PYGM, JAK2, NRXN1, AZGP1, FOXO3, ITM2A, HERC1, PLEKHG1, PLSCR4, OBSCN, MAP4K3, TLL1, SMPX,
PRR27, BPIFB2, CFTR, PTPRB, ANKRD23, SMTNL2, COL4A1, PADI2, CIDEA, KLHL40, CELF2, PCNT, PLIN4, ELF5, DRP2, DOCK11, KIAA1755, TXLNB, ZBTB16, ASB2, ADH1B, KRT17P8, ARHGAP15, UBR2, SMTNL1,
F8, ARHGAP10, PERM1, FAT4, MESTP1, RYR3, TNNC2, APOA4, PDGFRB, TMEM14EP, NEB, EIF4E2P1, MYL11, ENO3, FRY, MAB21L1, TBX15, ZEB1, CRISP3, MEGF6, MED13L, JPH1, FZD4, STYXL2, OVCH2,
XIRP2, FGF7, SEL1L2, HCG4P5, LRP1, COL5A1, IL16, AC096921.2, CDH19, CACNA1S, ADAMTS17, BMPR1AP1, MB, CCR7, BEST3, EDDM3CP, MYH7, H2AC6, RP11-3K24.3, CTD-2275D10.2, GPC3, TNMD, GALNT15, EVA1C, RP3-354N19.3,
CAVIN4, AC004076.9, HMCN2, RBFOX1, STARD9, H3C11, EPHA3, CKM, OLFM4, DPYSL2, MON2, EGFLAM, RP11-797J4.1, FXYD3, TFPI, RP11-293A21.2, JPH2, HIPK3, ANKRD36BP2, SEMA6C, PRKCH, CASQ2, FXYD1, RP11-182I10.2, TBCK,
HSD11B1, SNRPGP4, UCP1, ADCYAP1, GAS7, CACNA1C, MPO, RP3-425C14.6, PIK3R1, AC003989.4, SUN2, DEFA1B, NEMP2, UNC45B, RELN, H1-2, ADH1C, GSC, SAMHD1, STK17B, PLN, SLC12A2, RIC1, SASH1, SSH2,
CP, SH3TC1, EGF, RICTOR, EIF1AD, MAB21L2, CA3, AKAP13, CH17-472G23.4, RP11-712B9.6, MYO9A, ADAMTSL4, TMCC1, AMOTL1, MEOX1, DHRS7C, H1-5, RP11-208G20.3, CDH5, FGL2, MYCBP2, N4BP2L2, SMYD1, AIG1P1, PALM2AKAP2
